Organism: Danio rerio
Source: Gene Ontology annotations
Aspect: molecular function
Evidence codes: IBA biological aspect of ancestor

Genes annotated directly (1):
- nmba: enables, IBA

GO term: neuromedin B receptor binding
Binding to a neuromedin B receptor.
Identifier: GO:0031710
Parent terms: is a bombesin receptor binding
